sdz-38 (C2H2-type domain-containing protein)
Caenorhabditis elegans, GTRD 18.06

Method: at least one ChIP-seq meta-cluster of the factor in the promoter, -1000 to +100 bp from the transcription start site

Bound genes (2):
ZK994.7, ZK994.t2
